Organism: Homo sapiens
Source: Enrichr library DepMap WG CRISPR Screens Broad CellLines 2019
Set type: genes whose CRISPR knockout reduces the fitness of a cancer cell line
Resource: https://depmap.org/

Genes (403):
SREBF1, RAD54L2, HAX1, MTX2, ARHGEF7, TRIO, MARK2, NRAS, NSUN4, FEM1A, RPUSD3, CERS2, H3C12, DAXX, FBXW11, PALB2, ZNF24, SOCS3, MAPRE1, RC3H1, BRD2, MYG1, RHOG, FBN3, MYD88,
COXFA4, SHOC2, RHEB, ELOVL1, SGPP1, PRODH, CHTOP, GATC, ACACA, LIN54, SEPTIN2, OXSM, WHAMM, FBXO28, MED13L, RPS26, UBIAD1, WDR48, GOLGA8R, PHF23, SACS, TIMM17A, VKORC1L1, CEP152, RAB4A,
C3orf38, GPI, CLK2, WARS2, MRPL51, ILK, STK11, HACD2, VPS72, HIF1AN, CTU1, C19orf25, SLC25A28, PBLD, ELP4, FCGR1BP, STT3B, PTPN1, FAM186A, COG7, GPHRA, PIAS1, EFR3A, HNRNPCL1, DPH5,
CIBAR2, MED23, SLC39A10, PIK3CD, SPNS1, CEP97, PAICS, ASNS, PTAR1, DPY30, CCDC43, THUMPD1, COX4I1, CRK, RRAGA, TYMS, SLC20A1, FANCF, KIF15, TXNDC17, UBE2Q2P16, SNAP29, MPND, ACTR3, ZZZ3,
SYNCRIP, CCDC137, MED24, RELA, CEP68, SLC38A2, POLE3, BOLA2, NCOA4, NDUFB3, CMIP, SLC2A1, KRT17, MECR, RFWD3, CA5A, ASH2L, ALG8, KCNA10, CHTF18, FH, TECR, ACTR5, VPS37C, ATMIN,
SCAND1, PEX1, ARMH3, HAPLN2, SET, SLC35C1, SNTB2, CCDC184, SLC25A1, USP18, SLC44A3, SMARCC1, TRMT61A, PTDSS1, FLII, MED31, NISCH, RAC3, TMT1A, OST4, MAD2L1BP, ACLY, DCPS, TM7SF2, HCFC1R1,
XPOT, IGF2BP2, KCTD10, ZC3HC1, PARN, GUCD1, GABPB1, MARCHF9, ZBTB7A, MRPS2, SLC3A2, COG6, AHCYL1, SH3PXD2A, TIPRL, GGT1, RMND5A, TEAD1, RPIA, TSACC, RAB10, HOMER3, GLRX3, RPP25L, MGAT1,
PXN, KIF20A, RNASEH2A, TRPV2, GON4L, RHOA, RBM5, CIRSR, SETD5, EIF2AK4, ZNF638, PHC1, MGRN1, UBE2Z, DPH2, TIPARP, HM13, RAD1, SPTSSA, TUBA4A, USP1, MRPL24, CCDC144A, PMM2, CTBP2,
H3C1, SPRING1, BCDIN3D, HERC2, MGA, TOMM70, BRD1, UMPS, JUNB, NPM3, FDX2, SCO1, ARPC2, E2F3, ASF1A, SLC4A5, MDC1, UBE4B, TVP23C, DIPK1A, USP19, FBXO42, TAF3, OGA, GTF3C3,
ATP1B3, CBFB, KPNA6, LSM10, RFC1, WWTR1, PLEKHM2, DET1, COA6, PDS5A, DDX28, ZFP36L1, MEX3A, USE1, GTF2I, USP17L5, PFAS, CYP27B1, FOSL1, ZNF469, ASF1B, PPP1R1A, SIX4, UCHL5, SLBP,
TAX1BP1, ZEB1, SEPHS1, CAPS, BCAR3, DNAJA1, EIF3J, UQCR10, LINC02875, PGP, FAAP20, VPS39, ADSS2, CD2BP2, ACSL3, INTS12, DSCC1, TAF1A, PKN2, SYNPO2L, MPHOSPH6, ANKRD11, PPIP5K2, ALDH18A1, PGLS,
EXTL2, MINDY2, SNRPB2, DERL1, LIMS1, OVGP1, COQ5, VPS45, SLC30A7, FPGS, GATAD2A, VPS4A, NFATC2IP, PPM1J, KLF7, TRAF6, ABT1, CCNT1, ELOF1, TWF1, IGSF3, XRCC1, P3H1, GAN, KMT5A,
FANCM, MON2, ZBTB39, ASS1, SYCP1, SERF2, ALG6, FASN, RPL22L1, TBC1D28, BRAT1, YPEL1, GTF2H2, MTG1, GPR61, PEF1, HJV, ZNF174, ZNF22, DARS2, H2AC18, MYCBP, WDR83, AKIRIN1, DPPA5,
SOX15, GOLGA6L10, ARID1A, DDX19B, QRICH1, ZEB2, SSB, E2F1, PCED1B, PITRM1, ITGAV, ADAT3, OR7G2, ELMO2, RAB18, CIP2A, VCL, ELL3, ACOT12, LST1, NBPF15, DNAJC13, ELAVL1, ZNF506, EGLN1,
ASPM, LLGL1, HS6ST1, KRTAP9-4, IPO5, DERL2, PIGB, ITGB5, PDE12, ATP5F1A, NPIPB5, SMIM7, MRPL23, MINDY1, PI4KB, DPM1, FEM1C, POTEH, COP1, ATG9A, MEN1, LARP4, STUB1, DCAF4, SCAF4,
CREB1, MRM2, ALX3, RASL10A, METTL23, CCDC6, HAO2, CHP1, GSTM4, CEPT1, POLG, ARHGAP1, BRD8, C1orf74, ATP5MK, ATP6V0D1, HNRNPUL2, PPP2R2A, KDSR, JUN, PNRC2, HSD3B1, FOXC2, MCRS1, EIF4EBP1,
AAAS, TSR3, DPH1

Gene list: CH-157MN
